Compound: Kinome_2797
Species: Homo sapiens
Database: DSigDB
Evidence: kinase inhibitor profiling, Roche panel

Targets (1):
- AURKB (aurora kinase B): Ki 0.794328 nM
